Organism: Sus scrofa
Source: Gene Ontology annotations
Aspect: molecular function
Evidence codes: IBA biological aspect of ancestor; IEA electronic annotation

Genes annotated directly (1):
- QTMAN (queuosine-tRNA mannosyltransferase): enables, IEA; IBA

GO term: tRNA-queuosine(34) beta-mannosyltransferase activity
Catalysis of the reaction: GDP-alpha-D-mannose + queuosine34 in tRNA(Asp) = GDP + H+ + O-4''-alpha-D-mannosylqueuosine34 in tRNA(Asp).
Identifier: GO:0016438
Parent terms: is a mannosyltransferase activity; is a catalytic activity, acting on a tRNA
